Relations of Homo sapiens FGG in curated interaction databases, through Pathway Commons

FGG interacts with ADAT2 (BioGRID) [PMID 33961781]; AGPAT1 (BioGRID) [PMID 33961781]; AKAP1 (IntAct/BioGRID) [PMID 24981860]; ALDH2 (IntAct/BioGRID) [PMID 26186194, 28514442, 33961781]; APP (BioGRID) [PMID 27221710]; ASB12 (BioGRID) [PMID 24337577]; ASB6 (BioGRID) [PMID 24337577]; ASB7 (BioGRID) [PMID 24337577]; ASCC1 (IntAct/BioGRID) [PMID 26186194, 28514442, 33961781]; BLOC1S1 (BioGRID) [PMID 33961781]; C18orf21 (BioGRID) [PMID 33961781]; C1QBP (IntAct) [PMID 28565870]; CA8 (IntAct/BioGRID) [PMID 26186194, 28514442, 33961781]; CCNYL1 (IntAct/BioGRID) [PMID 28514442, 33961781]; CCR1 (BioGRID) [PMID 33961781]; CDK15 (IntAct/BioGRID) [PMID 28514442, 33961781]; CERS3 (BioGRID) [PMID 33961781]; CHD9 (BioGRID) [PMID 26344197]; CHRDL2 (BioGRID) [PMID 33961781]; CIR1 (BioGRID) [PMID 33961781]; CX3CL1 (IntAct) [PMID 24789099]; CYP3A43 (BioGRID) [PMID 33961781]; DDX1 (BioGRID) [PMID 33961781]; DDX19B (IntAct/BioGRID) [PMID 26186194, 28514442]; DNAJC1 (BioGRID) [PMID 33961781].
FGG interacts with EDEM2 (BioGRID) [PMID 33961781]; F13A1 (HPRD) [PMID 8905624]; F13B (IntAct/BioGRID/HPRD) [PMID 8756701, 31159152]; FGA (BIND/IntAct/DIP/BioGRID/HPRD) [PMID 9333233, 9628725, 10074346, 12356313, 14992584, 14992585 and 3 more]; FGB (BIND/IntAct/DIP/BioGRID/HPRD) [PMID 9333233, 9628725, 10074346, 12356313, 14992584, 14992585 and 3 more]; FN1 (BioGRID) [PMID 23750785]; FNDC1 (BioGRID) [PMID 33961781]; FNDC5 (BioGRID) [PMID 33961781]; FOXO1 (BioGRID) [PMID 36964488]; GLRA3 (BioGRID) [PMID 33961781]; GNG10 (BioGRID) [PMID 33961781]; GNG8 (BioGRID) [PMID 33961781]; GOT1 (BioGRID) [PMID 33961781]; GPR141 (BioGRID) [PMID 33961781]; GUCY1A1 (BioGRID) [PMID 33961781]; H2BC11 (IntAct/BioGRID) [PMID 28514442, 33961781]; HCN1 (BioGRID) [PMID 33961781]; HELLS (IntAct) [PMID 22665516]; HLA-A (IntAct) [PMID 17467700]; HMGCLL1 (BioGRID) [PMID 33961781]; HP (BioGRID) [PMID 24981860]; HSPD1 (IntAct/BioGRID) [PMID 30021884]; ICAM1 (IntAct/BioGRID/HPRD) [PMID 7822297, 25241761]; IFT20 (BioGRID) [PMID 29615496]; ITGA2B (BioGRID) [PMID 16877710].
FGG interacts with ITGA5 (IntAct) [PMID 24789099]; ITGAM (HPRD) [PMID 11073102]; ITGAV (IntAct) [PMID 24789099]; ITGB3 (IntAct/BioGRID/HPRD) [PMID 10747940, 16877710, 24789099, 25398877]; KDM1A (BioGRID) [PMID 33961781]; KHDRBS2 (BioGRID) [PMID 17643375]; KLK10 (BioGRID) [PMID 33961781]; LGALS3 (BioGRID) [PMID 33961781]; LRP1B (BioGRID) [PMID 21420681]; LRRC17 (BioGRID) [PMID 33961781]; MAPK6 (IntAct/BioGRID) [PMID 28514442, 33961781]; MATN2 (BioGRID) [PMID 33961781]; MBNL1 (BioGRID) [PMID 33961781]; NEK4 (IntAct/BioGRID) [PMID 25798074]; NUP93 (BioGRID) [PMID 26344197]; OR2A4 (BioGRID) [PMID 33961781]; P2RX6 (BioGRID) [PMID 33961781]; PDE6D (BioGRID) [PMID 33961781]; PHF11 (BioGRID) [PMID 33961781]; PIGT (BioGRID) [PMID 33961781]; PINK1 (BioGRID) [PMID 33961781]; PLIN3 (BioGRID) [PMID 33961781]; PPP2R2B (BioGRID) [PMID 33961781]; PRKACA (BioGRID) [PMID 24981860]; PRKACB (BioGRID) [PMID 24981860].
FGG interacts with PRKAR2B (BioGRID) [PMID 24981860]; RABGEF1 (BioGRID) [PMID 33961781]; RHBDD1 (BioGRID) [PMID 33961781]; RING1 (IntAct/BioGRID) [PMID 28514442, 33961781]; RIPPLY3 (BioGRID) [PMID 33961781]; SARAF (BioGRID) [PMID 33961781]; SCGB1D1 (BioGRID) [PMID 33961781]; SERPINA5 (HPRD) [PMID 8384496]; SLC25A6 (BioGRID) [PMID 33961781]; SLC6A1 (BioGRID) [PMID 33961781]; SLC9A5 (BioGRID) [PMID 33961781]; SNX27 (IntAct/BioGRID) [PMID 28514442, 33961781]; SOX2 (BioGRID) [PMID 34732716]; SSUH2 (BioGRID) [PMID 33961781]; ST6GALNAC6 (BioGRID) [PMID 33961781]; STX17 (BioGRID) [PMID 33961781]; TF (BioGRID) [PMID 24981860]; TFPT (BioGRID) [PMID 33961781]; TLR4 (IntAct) [PMID 29150600]; TRAF6 (BioGRID) [PMID 33961781]; TRIM31 (BioGRID) [PMID 34650049]; TRIM37 (BioGRID) [PMID 33194618]; TRIM63 (IntAct) [PMID 31391242]; TXNDC11 (BioGRID) [PMID 33961781]; UBE2O (BioGRID) [PMID 36273042].
FGG interacts with UBE2U (BioGRID) [PMID 33961781]; VKORC1 (BioGRID) [PMID 21103663]; VTN (HPRD) [PMID 11744726]; YWHAQ (IntAct/BioGRID) [PMID 28514442, 33961781]; ZRANB1 (BioGRID) [PMID 35944360].
FGG is in a complex with FGA (CORUM) [PMID 19296670]; FGB (CORUM) [PMID 19296670].